# allantoicase activity

Organism: Rattus norvegicus
Source: Gene Ontology annotations
Aspect: molecular function
Evidence codes: IEA electronic annotation; ISO sequence orthology

Catalysis of the reaction: allantoate + H2O = (S)-ureidoglycolate + urea.

Genes annotated directly (1):
- Allc (allantoicase): enables, IEA; ISO

Identifier: GO:0004037
Synonyms: allantoine amidinohydrolase activity
Parent terms: is a hydrolase activity, acting on carbon-nitrogen (but not peptide) bonds, in linear amidines
